Bothriechis schlegelii: curated Gene Ontology annotations
Source: UniProt-GOA
Evidence codes: EXP inferred from experiment; ISS sequence or structural similarity

L-amino-acid oxidase activity (molecular function, GO:0001716)
- A0A024BTN9 (L-amino acid oxidase Bs29): enables, EXP PMID:24875315

extracellular region (cellular component, GO:0005576)
- Q6EER4 (Basic phospholipase A2 Bs-N6): located in, EXP PMID:15032748
- A0A024BTN9: located in, EXP PMID:24875315
- C0HL51 (Kazal-type inhibitor-like protein): located in, EXP PMID:26973135
- P80963 (Basic phospholipase A2 homolog Bsc-K49): located in, EXP PMID:11594738; located in, EXP PMID:9056257

mitochondrial inner membrane (cellular component, GO:0005743)
- MT-CYB (Cytochrome b): located in, ISS
